# ETHOXZOLAMIDE

Organism: Homo sapiens
Source: Harmonizome dataset DGIdb Drug Targets 2026
Set type: drug
Association: protein-drug associations by data aggregation and curation
Measurement: association by data aggregation

1,3-Benzothiazole substituted a sulfonamide and an ethoxy group at positions 2 and 6, respectively. A carbonic anhydrase inhibitor, it has been used in the treatment of glaucoma, and as a diuretic. (Chemical Entities of Biological Interest Ontology, CHEBI_101096)

Genes (13):
- CA5B (carbonic anhydrase 5B)
- CA13 (carbonic anhydrase 13)
- CA14 (carbonic anhydrase 14)
- CA3 (carbonic anhydrase 3)
- CA12 (carbonic anhydrase 12)
- CA5A (carbonic anhydrase 5A)
- AQP4 (aquaporin 4)
- CA6 (carbonic anhydrase 6)
- CA1 (carbonic anhydrase 1)
- CA7 (carbonic anhydrase 7)
- CA9 (carbonic anhydrase 9)
- CA4 (carbonic anhydrase 4)
- CA2 (carbonic anhydrase 2)

Link: https://dgidb.org/results?searchType=drug&searchTerms=ETHOXZOLAMIDE
